# CBC752 (USP9X)

Organism: Homo sapiens
Source: Harmonizome dataset NURSA Protein Complexes
Set type: protein complex
Association: protein-protein complex associations by identification of protein in complex recovered using IP-MS
Measurement: protein complex by immuno-precipitation followed by mass spectrometry

Genes (244):
ACTB ACTC1 ACTG1 ACTG2 ACTL6A ALDOA ALDOC ANKRD62 ANLN ANXA7 API5 ARHGEF2 ARID1A ATR BLM BYSL C4B CAPG CCAR2 CCT2 CCT5 CCT7 CCT8 CDC5L CDK13
CHD8 CKAP5 CLASP1 CNOT1 COPB1 CSE1L CTNNA1 CTNND1 DDB1 DDIT4 DDX17 DDX21 DDX23 DDX39A DDX3X DDX3Y DDX46 DDX5 DDX50 DDX52 DHX15 DHX9 DIAPH1 DNM1L DNM2
DNM3 DSP EEF1A1 EEF1A2 EEF1B2 EEF1G EFTUD2 EIF2S1 EIF3H EIF4A2 EIF4A3 ELOA EWSR1 EXOSC6 FAF1 FASN FLNA FLNB FNBP4 FUS GATAD2B GCN1 GTF2H3 GTF2H4 GTF2I
GTF3C2 GTSE1 HAGHL HCFC1 HDAC1 HDAC2 HELLS HLTF HNRNPA0 HNRNPA1 HNRNPA1L2 HNRNPA2B1 HNRNPA3 HNRNPAB HNRNPD HNRNPK HNRNPLL HNRNPR HNRNPU HNRNPUL1 HRNR HSP90AA1 HSP90AB1 HSPA1B HSPA2
HSPA5 HSPA6 HSPA8 HSPB1 HSPD1 IQGAP1 JUP KHDRBS1 KHDRBS3 KIF11 KIF23 KIF2C KIF5C KPNA1 KPNA6 KPNB1 LIMCH1 LMNA LRRC40 LSM14A MAD1L1 MAP2K2 MATR3 MCM4 MDC1
MKI67 MSH2 MTA2 MYH9 NACC1 NDRG1 NDRG3 NELFB NFATC2IP NHP2 NIBAN2 NOLC1 NONO NPM1 NRXN1 NUCLEOLIN NUDC NUMA1 NUP107 NUP205 NUP93 OSBPL3 OXSR1 PARP1 PCBP1
PCBP2 PCBP3 PHGDH PLIN3 POLDIP3 POLR1A POLR1E POLR1G POP1 PRDX2 PRKDC PRPF6 PRPF8 PSPC1 PTBP1 PUF60 RACGAP1 RANBP2 RANBP6 RAVER1 RBM39 RBM45 RBMXL1 RFC1 RFC2
RFC3 RFC4 RIF1 RIN1 RPA1 RPA2 RPLP0 RPP25 RPP30 RPP38 RPRD2 RPS27A RPS4Y1 RPS6KA4 RXRB SBNO1 SCAF11 SCAF8 SCN7A SCYL2 SEPTIN9 SETX SFPQ SMC2 SNRNP200
SNRNP40 SNRPA1 SPAG5 SYMPK SYNCRIP TAF10 TAF15 TBK1 TBL3 TCOF1 TJP1 TLN1 TOP1 TOP2A TOP2B TPX2 TRIM25 TRIM28 TRIP13 TUBA1B TUBA3E TUBB TUBB2A TUBB4B TUBB6
TXLNA U2AF1 U2AF2 U2SURP UBA52 UBE2K UBTF USP39 USP9X USP9Y VAT1 VIM VPS52 WDR36 WRNIP1 XPO1 XRCC5 YWHAE ZNF318
